# citrate metabolic process

Organism: Schizosaccharomyces pombe
Source: Gene Ontology annotations
Aspect: biological process
Evidence codes: IC inferred by curator; IDA direct assay; IEA electronic annotation

The chemical reactions and pathways involving citrate, 2-hydroxy-1,2,3-propanetricarboxylate. Citrate is widely distributed in nature and is an important intermediate in the TCA cycle and the glyoxylate cycle.

Genes annotated directly (3):
- acl1 (ATP citrate synthase subunit 1): involved in, IC
- acl2 (ATP-citrate synthase subunit 2): involved in, IC
- cit1 (citrate synthase Cit1): involved in, IDA PMID:20044953; IEA

Identifier: GO:0006101
Synonyms: citrate metabolism
Parent terms: is a tricarboxylic acid metabolic process
